# PD218066

Organism: Homo sapiens
Source: Probes & Drugs

Targets (4):
- ADORA2A (adenosine A2a receptor): biochemical pActivity 5.66
- AURKA (aurora kinase A): biochemical pActivity 4.8
- HSP90AA1 (heat shock protein 90 alpha family class A member 1): biochemical pActivity 6.54
- PRKACA (protein kinase cAMP-activated catalytic subunit alpha): biochemical pActivity 5.4
